# mammographic density

Organism: Homo sapiens
Source: Harmonizome dataset GAD Gene-Disease Associations
Set type: disease
Association: gene-disease associations curated from genetic association studies
Measurement: genetic association by data aggregation from genome-wide association and other genetic association studies

disease cluster belonging to disease group other (Genetic Association Database)

Genes (14):
- AR (androgen receptor)
- COMT (catechol-O-methyltransferase)
- CYP17A1 (cytochrome P450 family 17 subfamily A member 1)
- CYP19A1 (cytochrome P450 family 19 subfamily A member 1)
- CYP1A1 (cytochrome P450 family 1 subfamily A member 1)
- CYP1A2 (cytochrome P450 family 1 subfamily A member 2)
- CYP1B1 (cytochrome P450 family 1 subfamily B member 1)
- ESR1 (estrogen receptor 1)
- ESR2 (estrogen receptor 2)
- GSTM1 (glutathione S-transferase mu 1)
- HSD17B1 (hydroxysteroid 17-beta dehydrogenase 1)
- NCOA3 (nuclear receptor coactivator 3)
- PGR (progesterone receptor)
- UGT1A1 (UDP glucuronosyltransferase family 1 member A1)
